Organism: Drosophila melanogaster
Source: Gene Ontology annotations
Aspect: biological process
Evidence codes: IBA biological aspect of ancestor; IEA electronic annotation; ISS sequence or structural similarity; TAS traceable author statement

Genes annotated directly (2):
- MetRS: involved in, TAS PMID:26761199; IEA; IBA; ISS PMID:9778506
- MetRS-m: involved in, TAS PMID:26761199; IEA; ISS; IBA

GO term: methionyl-tRNA aminoacylation
The process of coupling methionine to methionyl-tRNA, catalyzed by methionyl-tRNA synthetase. The methionyl-tRNA synthetase is a class-I synthetase. The activated amino acid is transferred to the 2'-OH group of a methionine-accetping tRNA. The 2'-O-aminoacyl-tRNA will ultimately migrate to the 3' position via transesterification.
Identifier: GO:0006431
Parent terms: is a tRNA aminoacylation for protein translation
